GO term: oxysterol binding
Species: Danio rerio
Database: Gene Ontology annotations
Description: Binding to oxysterol, an oxidized form of cholesterol.
Identifier: GO:0008142
Parent terms: is a sterol binding
Aspect: molecular function
Evidence codes: IBA biological aspect of ancestor; IDA direct assay; IEA electronic annotation; ISS sequence or structural similarity

Genes annotated directly (5):
- gpr183b (G protein-coupled receptor 183b): enables, IEA; IBA
- crp7 (C-reactive protein 7): enables, IDA (has input 25-hydroxycholesterol) PMID:30653529
- gpr183a (G protein-coupled receptor 183a): enables, IEA; ISS; IBA
- insig1 (insulin induced gene 1): enables, ISS
- smo (smoothened, frizzled class receptor): enables, IDA PMID:24171105

Genes annotated directly: enables, IEA (5):
- f2rl2 (coagulation factor II thrombin receptor like 2)
- gpr17 (G protein-coupled receptor 17)
- gpr34l (G protein-coupled receptor 34 like)
- si:dkey-6n21.13 (si:dkey-6n21.13)
- zmp:0000001084 (zmp:0000001084)
